# congenital nystagmus 1

Organism: Homo sapiens
Source: Alliance of Genome Resources disease annotations
Evidence codes: IAGP association of genotype and phenotype; IEA electronic annotation

A congenital nystagmus that has material basis in mutation in the FRMD7 gene (FERM domain-containing-7) on chromosome Xq26.

Associated genes (1):
- FRMD7 (FERM domain containing 7): implicated, IAGP | implicated via orthology, IEA based on Frmd7 (Mmu)

Identifier: DOID:0111790
Synonyms: congenital motor nystagmus; congenital motor nystagmus 1; FRMD7-related condition; FRMD7-RELATED DISORDERS; FRMD7-related infantile nystagmus; NYS1
Parent terms: is a X-linked recessive disease; is a congenital nystagmus
